Organism: Mus musculus (genes given as human orthologs)
Source: Harmonizome dataset Allen Brain Atlas Adult Mouse Brain Tissue Gene Expression Profiles
Set type: tissue
Association: gene-tissue associations by differential expression of gene across tissues
Measurement: gene expression by in situ hybridization

High expression (152):
RRAD TAFA2 NR0B1 FUT2 PCSK9 NMT2 CCNE1 FBXO34 SLC35A4 PID1 HS3ST1 SMC1B PHYHIPL SPEG SLC22A1 ERC2 ROBO2 TXNDC15 CNTN5 DOCK3 PLXND1 MICAL1 GNB5 CABP2 GPATCH1
CATSPERB DKK2 TFEC PTPN6 DDA1 PDE6B RTN1 BCL7C PHF21B ACTL6B INS NEGR1 PDZRN3 PPFIBP1 PTN TENM4 LIPG HMGCR TRIM9 INTS6L KICS2 RTN4 OXCT1 KCNK2 TMEM120B
CMPK1 IRAG2 ST14 TYROBP NPBWR1 KCTD11 EPHA10 C12orf71 SCGB3A2 PEX11G ARPP21 FBXO45 FBF1 PRKAR2B C1QTNF4 TRIM50 IL12A IVNS1ABP ELK3 ZNF366 LMO7 FAM163B OTUD6A ZNF830 SYNDIG1L
PCIF1 SCUBE1 RARB CYLD GNB4 FBXO6 FBXO22 GPRIN3 NAB1 QTRT1 PGBD1 FIS1 NPEPL1 NRTN FEM1A ADAMTS8 ZFAND5 C5orf52 ATOH8 NANOS2 PDE7B CDHR1 ENTPD1 FYB2 TSPEAR
CHN1 GPR162 LRRK2 SLC17A4 GUCY1A2 POLR2E DHRS3 TAS2R31 CASP3 GPR152 GLB1L2 UBE2C DISC1 MCEE PPP1R3C EPHA3 PODNL1 BBIP1 TWIST1 ADORA2B ATP2B2 EPHA5 KLK5 HAS2 PRKCQ
ACTR2 SNX18 CENPT CRACR2A MBLAC2 TSPAN7 RPRM DOLPP1 CSRNP2 ACKR1 C11orf97 APOB PAWR DRD1 NABP2 MACC1 LANCL2 FRAS1 CNGA1 KCNJ4 SELENOW MTARC2 STRN UGT2B10 CARM1
VSTM2B TOMM6

Low expression (292):
HYCC2 SLC16A3 ATP7A AP5B1 ADCY4 ADGRV1 AGBL1 PLA2G12A CXCL6 MTHFD1 CRYGN COL4A6 SUN3 RNF212 AMBN ENDOG GNRHR TAS2R13 CETN1 GJB6 MAEL AICDA ITGA8 ARMH1 ATP7B
SPZ1 GUCY2C TNFSF13B SLC1A7 LY6G5B NKAIN3 KNTC1 TMEM41A SLC25A34 GFRAL OR3A3 SPAST ARHGAP12 FANCC C1orf50 CLDN4 OR51E1 TAF9B ICMT TTC38 CABYR GP2 ACADL NID1 KNDC1
SYTL3 PKP3 PHLDB2 KRTDAP UBE2L6 LGALS3BP DNAH5 ITIH3 ZNF778 ERMARD KCNJ8 EPCIP NDUFA1 MYL2 SVOPL SMC6 TAFAZZIN PGGHG ZPBP TIE1 SLC6A16 CASP9 OR1M1 MMP20 FCHSD2
SCNM1 HYAL4 NRBP1 KRT34 SYT8 NUPR2 PALS2 RNASE2 PLG TEAD1 CCDC120 HOXD10 C5orf63 IQSEC1 ZNF496 GGACT DNAH12 UBE2U KCTD8 TMEM190 CYP2C8 HYKK LAPTM4A MTRFR DSG3
IGSF23 ANXA4 FAM174A SERPINB7 OR51S1 NCAPG TSC22D3 AHNAK EPHB3 RBL2 RHOF CTIF NKAIN4 NXT2 PPIE STK36 MAVS LRRC3C LOC101929327 CD84 PROM2 MEX3C LCN9 LRP2 ZNF566
ODF4 CIB3 ABCA12 PRKRA MRPS11 GALM TRMU ANXA9 ZNF559-ZNF177 NBEAL2 PALS1 TTC4 BLOC1S5 CAVIN1 ITPR3 GIP CTRC GPC4 TSPAN8 P4HB IFT70B LGI4 ETNPPL MPI RERE
ANKRD55 BCL2A1 GULP1 WNT2B ITGB3BP RAPGEF6 MTHFS PRIMPOL ECI1 LSAMP HPGD SLC25A10 ZDHHC19 AKAP12 MCM8 GPC6 DIO1 SPAG8 RPS17 AIFM3 CCDC18 HCCS C1QB VGLL1 PARVA
RUSF1 FAM163A FNDC8 CCDC42 GFER PRRG4 KCTD5 DLEC1 SOX17 CCL25 FAM161A ALDOC NRN1L TPCN2 CCDC61 ANKRD29 DDX55 OR7C2 PKN3 IL27RA FBXL13 NTN4 MB21D2 MSTO1 PSME3
SFXN5 HTR2B RPTN CD63 PRLR HJURP FABP12 CSHL1 KHDRBS2 NRSN1 ZNF605 SLC4A9 MTM1 TM9SF4 CXXC4 IL40 WNT6 EMB MXRA8 IFNB1 CES4A CD151 CYP4F2 RSBN1L COL13A1
PRSS41 MC3R NMRK2 METTL15 LIG3 ITGA2 PYGB DDIAS CDHR4 ARHGAP6 SELENBP1 PSTPIP1 B3GNT5 CD14 ZAN USP40 RTTN FERMT3 CREBL2 CLEC14A GPLD1 TOM1L1 OGG1 CRYGD SLC25A31
CAPRIN2 GHRH PAQR6 PAK4 CMTM8 GRK4 CD46 SHBG SNX32 RWDD2A EDIL3 SSBP1 ADGB PREX2 METTL26 PRDX1 LCAT PLD5 C2CD4A KLF7 PCM1 SNX14 CAPN2 SAMD3 SPSB2
RLIM PAQR8 NOTCH2 USP51 LMTK1 RASSF8 HEMK1 CSRP2 CDH19 SLC39A13 RNF213 TIFA SPTSSB HCN4 MYB EFEMP1 NFATC2IP

Set: mantle zone of VPrP
